# decreased memory CD4-positive, CD25-positive, alpha-beta regulatory T cell number

Organism: Mus musculus
Source: Mouse Genome Informatics, Mammalian Phenotype annotations of single-gene genotypes

reduction in the number of the CD4+, CD25+ alpha-beta regulatory T cells with a CD44+ CD62L- memory phenotype

Genes whose perturbation gives this phenotype (2):
- Duoxa2 (dual oxidase maturation factor 2): Duoxa2<tm1b(KOMP)Wtsi>/Duoxa2<tm1b(KOMP)Wtsi>
- Gmds (GDP-mannose 4, 6-dehydratase): Gmds<tm1a(KOMP)Wtsi>/Gmds<tm1a(KOMP)Wtsi>

Identifier: MP:0013429
Parent terms: is a decreased CD4-positive, CD25-positive, alpha-beta regulatory T cell number; is a abnormal memory CD4-positive, CD25-positive, alpha-beta regulatory T cell number
